Phenotype: gamma ray induced apoptosis increased
Species: Caenorhabditis elegans
Database: WormBase phenotype annotations
Description: Animals exhibit an increase in the extent of activation of programmed cell death by exposure to the nucleic acid damaging agent, gamma irradiation, compared to control.
Identifier: WBPhenotype:0001391
Parent terms: is a apoptosis increased; is a cell gamma ray response variant

Genes whose perturbation gives this phenotype (11):
- abl-1 (F-actin binding domain-containing protein;Tyrosine-protein kinase;Tyrosine-protein kinase abl-1): (allele) WBPaper00032243
- C07H6.10 (ncRNA): (RNAi) WBPaper00041257
- car-1 (Protein LSM14 homolog car-1): (RNAi) WBPaper00041257
- ced-9 (Apoptosis regulator ced-9): (RNAi) WBPaper00044530
- cey-3 (CSD domain-containing protein): (RNAi) WBPaper00041257
- cgh-1 (ATP-dependent RNA helicase cgh-1): (RNAi) WBPaper00041257
- gla-3 (C3H1-type domain-containing protein): (RNAi) WBPaper00044530
- gld-1 (Female germline-specific tumor suppressor gld-1): (allele) WBPaper00024954
- mrg-1 (Mortality factor related protein 1): (RNAi) WBPaper00040569
- prmt-5 (Protein arginine N-methyltransferase 5): (RNAi) WBPaper00033462
- sphk-1 (Sphingosine kinase 1): (allele) WBPaper00032243
